Twist1 (twist basic helix-loop-helix transcription factor 1)
Mus musculus, TFLink, small- and large-scale evidence

Targets (131):
- Dync1li1 (dynein cytoplasmic 1 light intermediate chain 1)
- Tbx21 (T-box 21)
- Sh2d6 (SH2 domain containing 6)
- Brd4 (bromodomain containing 4)
- Fgf10 (fibroblast growth factor 10)
- Gm10717
- Kmt2d (lysine (K)-specific methyltransferase 2D)
- Fgfr2 (fibroblast growth factor receptor 2)
- Tek (TEK receptor tyrosine kinase)
- Slc24a4 (solute carrier family 24 (sodium/potassium/calcium exchanger), member 4)
- Spata31e2 (spermatogenesis associated 31 subfamily E member 2)
- Gm10715
- Col2a1 (collagen, type II, alpha 1)
- Abhd12 (abhydrolase domain containing 12)
- Chst13 (carbohydrate sulfotransferase 13)
- Cdh1 (cadherin 1)
- Gm10719
- Sox10 (SRY (sex determining region Y)-box 10)
- Map3k5 (mitogen-activated protein kinase kinase kinase 5)
- Mical1 (microtubule associated monooxygenase, calponin and LIM domain containing 1)
- Sit1 (suppression inducing transmembrane adaptor 1)
- Tppp (tubulin polymerization promoting protein)
- Mecom (MDS1 and EVI1 complex locus)
- Kalrn (kalirin, RhoGEF kinase)
- D7Ertd443e (DNA segment, Chr 7, ERATO Doi 443, expressed)
- Il6ra (interleukin 6 receptor, alpha)
- Mus81 (MUS81 structure-specific endonuclease subunit)
- Hmgxb3 (HMG box domain containing 3)
- Etv6 (ets variant 6)
- Il12rb2 (interleukin 12 receptor, beta 2)
- Cdip1 (cell death inducing Trp53 target 1)
- Postn (periostin, osteoblast specific factor)
- Mlxipl (MLX interacting protein-like)
- Hoxa9 (homeobox A9)
- Stk11ip (serine/threonine kinase 11 interacting protein)
- Chd1l (chromodomain helicase DNA binding protein 1-like)
- Fbrsl1 (fibrosin-like 1)
- Sfi1 (Sfi1 homolog, spindle assembly associated (yeast))
- Lclat1 (lysocardiolipin acyltransferase 1)
- Ca5a (carbonic anhydrase 5A)
- Rpp40 (ribonuclease P 40 subunit)
- Fa2h (fatty acid 2-hydroxylase)
- Zeb1 (zinc finger E-box binding homeobox 1)
- Fgf2 (fibroblast growth factor 2)
- Lamb3 (laminin, beta 3)
- Neurl2 (neuralized E3 ubiquitin protein ligase 2)
- Bricd5 (BRICHOS domain containing 5)
- Cep131 (centrosomal protein 131)
- Vsig10l (V-set and immunoglobulin domain containing 10 like)
- Icam2 (intercellular adhesion molecule 2)
- Prpf4 (pre-mRNA processing factor 4)
- Cfl1 (cofilin 1, non-muscle)
- Sox9 (SRY (sex determining region Y)-box 9)
- Ovca2 (candidate tumor suppressor in ovarian cancer 2)
- Mtnr1a (melatonin receptor 1A)
- Tmc6 (transmembrane channel-like gene family 6)
- Il12a (interleukin 12a)
- Cdkn1a (cyclin dependent kinase inhibitor 1A)
- Shh (sonic hedgehog signaling molecule)
- Tnf (tumor necrosis factor)
- Ckm (creatine kinase, muscle)
- Srpra (signal recognition particle receptor alpha)
- Aldoa (aldolase A, fructose-bisphosphate)
- Spi1 (Spi-1 proto-oncogene)
- Map2k1 (mitogen-activated protein kinase kinase 1)
- Mcf2l (mcf.2 transforming sequence-like)
- Psmd9 (proteasome (prosome, macropain) 26S subunit, non-ATPase, 9)
- Gem (GTP binding protein overexpressed in skeletal muscle)
- Cd164 (CD164 antigen)
- Trim37 (tripartite motif-containing 37)
- Dscc1 (DNA replication and sister chromatid cohesion 1)
- Tirap (toll-interleukin 1 receptor (TIR) domain-containing adaptor protein)
- Zfp382 (zinc finger protein 382)
- Tbx20 (T-box 20)
- St6galnac2 (ST6 (alpha-N-acetyl-neuraminyl-2,3-beta-galactosyl-1,3)-N-acetylgalactosaminide alpha-2,6-sialyltransferase 2)
- Pdgfra (platelet derived growth factor receptor, alpha polypeptide)
- Tnk1 (tyrosine kinase, non-receptor, 1)
- Tmem267 (transmembrane protein 267)
- Cfb (complement factor B)
- Ctsa (cathepsin A)
- Mtnd1
- Ppp1r15b (protein phosphatase 1, regulatory subunit 15B)
- Prdm11 (PR domain containing 11)
- Mtnd6
- Mmp12 (matrix metallopeptidase 12)
- Fyn (Fyn proto-oncogene, Src family tyrosine kinase)
- Slc11a1 (solute carrier family 11 (proton-coupled divalent metal ion transporters), member 1)
- Esr1 (estrogen receptor 1 (alpha))
- Mme (membrane metallo endopeptidase)
- Gm10722
- Zfp667 (zinc finger protein 667)
- Tnrc6c (trinucleotide repeat containing 6c)
- Dkk1 (dickkopf WNT signaling pathway inhibitor 1)
- Atp6v0e (ATPase, H+ transporting, lysosomal V0 subunit E)
- Foxred1 (FAD-dependent oxidoreductase domain containing 1)
- Trp53 (transformation related protein 53)
- Tprn (taperin)
- Loxhd1 (lipoxygenase homology domains 1)
- Gm10720
- Gm17535
- Gm11168
- Gm21738
- Utp18 (UTP18 small subunit processome component)
- Hmx1 (H6 homeobox 1)
- Podxl2 (podocalyxin-like 2)
- Pum1 (pumilio RNA-binding family member 1)
- Ldlrap1 (low density lipoprotein receptor adaptor protein 1)
- Slc22a15 (solute carrier family 22 (organic anion/cation transporter), member 15)
- Abcg2 (ATP binding cassette subfamily G member 2 (Junior blood group))
- Rab3b (RAB3B, member RAS oncogene family)
- Tubg2 (tubulin, gamma 2)
- Runx3 (runt related transcription factor 3)
- 4930555F03Rik (RIKEN cDNA 4930555F03 gene)
- Hspa2 (heat shock protein family A (Hsp70) member 2)
- Ubr4 (ubiquitin protein ligase E3 component n-recognin 4)
- Bag2 (BCL2-associated athanogene 2)
- Bicdl1 (BICD family like cargo adaptor 1)
- Ncaph (non-SMC condensin I complex, subunit H)
- Zyx (zyxin)
- 3110070M22Rik (RIKEN cDNA 3110070M22 gene)
- Dlgap5 (DLG associated protein 5)
- Pxylp1 (2-phosphoxylose phosphatase 1)
- Mtnd5
- Lrrc61 (leucine rich repeat containing 61)
- Nudt22 (nudix hydrolase 22)
- Trpt1 (tRNA phosphotransferase 1)
- B4galt3 (UDP-Gal:betaGlcNAc beta 1,4-galactosyltransferase, polypeptide 3)
- Sp2 (Sp2 transcription factor)
- Mex3a (mex3 RNA binding family member A)
- Alx3 (aristaless-like homeobox 3)
- Dux (double homeobox)
